Organism: Homo sapiens
Source: miEAA, miRPathDB GO Biological process mature

microRNAs (2):
- hsa-miR-184
- hsa-miR-100-5p

microRNA set: protein exit from endoplasmic reticulum
